MLN8054
Homo sapiens, Harmonizome dataset LINCS KinomeScan Kinase Inhibitor Targets

Set type: small molecule
Association: kinase-small molecule associations by percent inhibition of kinase by small molecule
Measurement: chemical bioactivity

Genes (25):
- AURKB (aurora kinase B)
- AURKA (aurora kinase A)
- BLK (BLK proto-oncogene, Src family tyrosine kinase)
- DDR1 (discoidin domain receptor tyrosine kinase 1)
- EPHA5 (EPH receptor A5)
- LCK (LCK proto-oncogene, Src family tyrosine kinase)
- STK17A (serine/threonine kinase 17a)
- TEC (tec protein tyrosine kinase)
- EPHB1 (EPH receptor B1)
- SRC (SRC proto-oncogene, non-receptor tyrosine kinase)
- MERTK (MER proto-oncogene, tyrosine kinase)
- TEK (TEK receptor tyrosine kinase)
- HCK (HCK proto-oncogene, Src family tyrosine kinase)
- CSNK2A2 (casein kinase 2 alpha 2)
- DDR2 (discoidin domain receptor tyrosine kinase 2)
- YES1 (YES proto-oncogene 1, Src family tyrosine kinase)
- AXL (AXL receptor tyrosine kinase)
- EPHA2 (EPH receptor A2)
- SIK1 (salt inducible kinase 1)
- CLK2 (CDC like kinase 2)
- FGR (FGR proto-oncogene, Src family tyrosine kinase)
- FGFR2 (fibroblast growth factor receptor 2)
- STK17B (serine/threonine kinase 17b)
- EPHA7 (EPH receptor A7)
- FGFR3 (fibroblast growth factor receptor 3)
